Organism: Homo sapiens
Source: miEAA, GO Annotations indirect mature

microRNAs (15):
hsa-miR-484, hsa-miR-18a-3p, hsa-miR-22-3p, hsa-miR-1229-3p, hsa-miR-149-5p, hsa-miR-320b, hsa-miR-324-3p, hsa-miR-10a-3p, hsa-miR-361-5p, hsa-miR-92a-3p, hsa-miR-93-3p, hsa-miR-125b-5p, hsa-miR-877-3p, hsa-miR-769-3p, hsa-miR-10b-5p

microRNA set: ATP citrate synthase activity (GO:0003878)
